Gene set: MP:0010869 decreased bone trabecula number
Species: Mus musculus
Database: Enrichr library MGI Mammalian Phenotype 2017
Set type: genes associated with a phenotype

Genes (47):
Abcb4, Abhd5, Akr1a1, Cebpb, Chsy1, Ciita, Cldn18, Clec2d, Cnot3, Col1a1, Col1a2, Col2a1, Cthrc1, Eif4e3, Fblim1, Fbn1, Fig4, Fzd9, Galc, Il10, Inpp5d, Jak1, Lmna, Ly6a, Mcph1,
Mgp, Naca, Nlrp3, Notch2, P3h1, Ccn3, Ppib, Rassf2, Ror2, Rps6ka3, Runx2, Scube2, Serpinf1, Sh3bp2, Slc39a14, Smpd3, Terc, Tmem119, Tnfsf11, Twsg1, Wwox, Xylt1
